Organism: Schizosaccharomyces pombe
Source: PomBase single-locus phenotype annotations

Genes whose perturbation gives this phenotype (9):
- tas3 (RITS complex subunit 3): tas3delta (deletion, reporter gene assay) PMID:14704433
- swi6 (heterochromatin (HP1) family chromodomain protein Swi6): swi6delta (deletion, Chromatin immunoprecipitation experiment) PMID:22474355; swi6delta (deletion, Chromatin immunoprecipitation experiment) PMID:18809570
- clr4 (histone lysine H3-K9 methyltransferase (Suv39) Clr4): clr4delta (deletion, Chromatin immunoprecipitation experiment) PMID:22474355
- mis16 (histone H4 chaperone, CENP-A recruiting complex CENP-A chaperone Mis16): mis16-53 (unknown, Not assayed or wild type, microscopy) PMID:27666591
- scm3 (CENP-A histone chaperone Scm3): scm3-deltaCYS (partial_amino_acid_deletion, Ectopic, Chromatin immunoprecipitation experiment) PMID:38084929
- ago1 (argonaute): ago1delta (deletion, reporter gene assay) PMID:14704433
- dcr1 (dicer): dcr1delta (deletion, reporter gene assay) PMID:14704433
- ers1 (RNA-silencing factor Ers1): ers1delta (deletion, reporter gene assay) PMID:18658154
- rdp1 (RNA-directed RNA polymerase (RDRC) Rdp1): rdp1delta (deletion, reporter gene assay) PMID:14704433

Further genes annotated to more specific terms (6):
- cnp1 (centromere-specific histone H3 CENP-A)
- mcl1 (DNA polymerase alpha accessory factor Mcl1)
- mis18 (kinetochore protein Mis18)
- mis19 (protein Mis19)
- mis6 (centromere connector protein mis6)
- sim4 (kinetochore protein sim4)

Phenotype: abolished protein localization to centromeric chromatin during vegetative growth
A cell phenotype observed in the vegetative growth phase of the life cycle in which the localization of a protein to centromeric chromatin is abolished.
Identifier: FYPO:0003744
Synonyms: abolished protein localization to chromatin at centromere during vegetative growth; protein localization to centromeric chromatin during vegetative growth abolished during vegetative growth
Parent terms: is a abolished protein localization to centromere during vegetative growth; is a abolished protein localization to chromatin during vegetative growth; is a abnormal protein localization to centromeric chromatin during vegetative growth
Child terms with annotated genes: abolished protein localization to centromere central core during vegetative growth (7); abolished protein localization to CENP-A containing chromatin (2)
